# Glucagon signaling pathway

Organism: Mus musculus
Source: miEAA, KEGG mature

microRNAs (156):
mmu-miR-875-5p, mmu-miR-15a-5p, mmu-miR-882, mmu-miR-223-3p, mmu-miR-669b-5p, mmu-miR-148a-3p, mmu-miR-26a-5p, mmu-miR-297b-5p, mmu-miR-185-5p, mmu-miR-126a-5p, mmu-miR-377-3p, mmu-miR-692, mmu-miR-709, mmu-miR-696, mmu-miR-499-5p, mmu-miR-19b-3p, mmu-miR-3064-3p, mmu-miR-380-3p, mmu-miR-190a-5p, mmu-miR-466d-5p, mmu-miR-122-5p, mmu-miR-1195, mmu-miR-449a-3p, mmu-miR-335-3p, mmu-miR-182-5p,
mmu-miR-467h, mmu-miR-15b-5p, mmu-miR-362-3p, mmu-miR-669c-3p, mmu-miR-466l-3p, mmu-miR-335-5p, mmu-miR-101b-3p, mmu-miR-217-5p, mmu-miR-29b-3p, mmu-miR-7b-5p, mmu-miR-592-5p, mmu-miR-146b-5p, mmu-miR-541-5p, mmu-miR-322-5p, mmu-miR-590-3p, mmu-miR-342-5p, mmu-miR-133a-3p, mmu-miR-199a-3p, mmu-miR-1190, mmu-miR-1188-5p, mmu-miR-9-5p, mmu-miR-3087-3p, mmu-miR-350-3p, mmu-miR-1983, mmu-miR-152-3p,
mmu-miR-27a-3p, mmu-miR-10b-5p, mmu-miR-30e-5p, mmu-miR-124-3p, mmu-miR-3473a, mmu-miR-200a-3p, mmu-let-7b-5p, mmu-miR-139-5p, mmu-miR-29b-1-5p, mmu-miR-410-3p, mmu-miR-7001-3p, mmu-miR-466g, mmu-miR-467f, mmu-miR-7a-5p, mmu-miR-3064-5p, mmu-miR-466i-5p, mmu-miR-362-5p, mmu-miR-134-5p, mmu-miR-1a-3p, mmu-miR-546, mmu-miR-466q, mmu-miR-34a-5p, mmu-miR-1251-5p, mmu-miR-204-5p, mmu-miR-146a-5p,
mmu-miR-149-5p, mmu-miR-29c-3p, mmu-miR-497a-5p, mmu-miR-136-5p, mmu-miR-466k, mmu-miR-451a, mmu-miR-412-3p, mmu-miR-145a-5p, mmu-miR-195a-5p, mmu-miR-344d-3p, mmu-miR-324-3p, mmu-miR-1b-5p, mmu-miR-3065-5p, mmu-miR-329-3p, mmu-miR-297c-5p, mmu-miR-3089-5p, mmu-miR-129-2-3p, mmu-miR-219a-5p, mmu-miR-712-5p, mmu-miR-146a-3p, mmu-miR-1907, mmu-miR-466l-5p, mmu-miR-669n, mmu-miR-34b-3p, mmu-miR-181a-5p,
mmu-miR-466i-3p, mmu-miR-144-3p, mmu-miR-148b-3p, mmu-miR-34b-5p, mmu-miR-101a-3p, mmu-miR-181c-3p, mmu-miR-669g, mmu-miR-214-3p, mmu-miR-3057-3p, mmu-miR-466o-3p, mmu-miR-694, mmu-miR-297a-5p, mmu-miR-1264-3p, mmu-miR-1968-5p, mmu-miR-24-3p, mmu-miR-20a-5p, mmu-miR-3473c, mmu-miR-16-5p, mmu-miR-132-3p, mmu-miR-495-3p, mmu-miR-363-5p, mmu-miR-3085-3p, mmu-miR-199a-5p, mmu-miR-466f-3p, mmu-miR-3470a,
mmu-miR-27a-5p, mmu-miR-3097-3p, mmu-miR-129-1-3p, mmu-miR-301b-3p, mmu-miR-342-3p, mmu-miR-291b-3p, mmu-miR-1199-5p, mmu-miR-1941-3p, mmu-miR-466m-3p, mmu-miR-10a-5p, mmu-miR-425-5p, mmu-miR-10a-3p, mmu-miR-467e-5p, mmu-miR-340-5p, mmu-miR-22-3p, mmu-miR-758-3p, mmu-miR-129-5p, mmu-miR-1192, mmu-miR-486a-5p, mmu-miR-17-5p, mmu-miR-717, mmu-miR-138-5p, mmu-miR-207, mmu-miR-150-5p, mmu-miR-503-5p,
mmu-miR-1912-3p, mmu-miR-669f-3p, mmu-miR-467b-5p, mmu-miR-344e-3p, mmu-miR-155-5p, mmu-miR-140-5p
